Transcription factor: ZNF541 (zinc finger protein 541)
Species: Homo sapiens
Database: ChEA3 tissue library, innate immunity
Content: genes co-expressed with the factor in samples of this tissue

Co-expressed genes (300):
RP11-552J9.14 MKRN6P OR2G3 RP11-344N17.13 MRPS21P2 OR4A46P MRGPRE RP11-508N12.3 RP11-44K6.5 LARP7P4 CSN1S2AP RP11-57A24.2 RP11-347C12.12 RP11-208G20.3 RP11-346C16.6 FGFR3P5 LY6G6F COX7BP2 RP5-1003J2.4 RP11-621H8.1 RPL7P29 BOLA2P3 AC093166.1 CNN2P2 MTND1P35
CTC-412M14.5 RP11-57G10.1 RP11-578F21.3 XIRP2 RP11-15E1.6 ANKRD55 OCM RP11-30L15.4 ADAM1A CCR9 KRT18P5 RS1 RPL6P7 RP11-59O2.1 SEPTIN7P6 RPL7P31 MYO1H RP11-927P21.12 PDLIM1P1 CCDC190 PRELID1P3 DCLRE1CP1 RPL7P52 RP11-494K3.2 DUX4L34
FP325317.1 RP11-457K10.2 ZNF613 RPS17P13 PCDHB19P PMPCAP1 RP11-381O7.3 RP11-527L4.9 RP11-449H3.1 AKR1B1P7 RP1-179N16.3 AAAS RP11-164H5.1 PIK3R6 RP11-467L19.8 AC105402.3 NIFKP3 SAP18P3 RPL23AP11 HLA-DQB2 ADAMTS13 RP11-501C14.7 FTLP14 ATP5PBP1 GUSBP4
YIPF7 RP11-972K6.1 RP11-126F18.2 RP11-5N19.3 RPS23P6 RPL35AP32 RP11-313M3.1 RP11-403F21.4 RDH8 S100B FAM221B LGALS9C RP11-170M17.2 AC073464.7 KATNBL1P6 RP11-21G15.1 RPL12P16 GPR174 RCC2P7 SMPDL3B RPL23AP32 TPO TASP1 BTF3P5 GBA1LP
DSCR8 ZNF433 GSTA9P ALPP C19orf33 RP11-208G20.2 NIP7P3 RP11-236F9.2 AC138649.1 ZNF705A RP11-392E22.5 SMIM18 LDHAP2 FCF1P2 RP11-259P15.4 ST6GALNAC1 INPP4B SULT6B1 STAB2 RP11-407P15.1 AC024937.2 GPR82 TNRC18P3 ZP2 CYP4F29P
RRH PMS2P6 FAM110A RDM1 SPACA9 RPS2P28 ANKRD20A1 RP4-814D15.2 ASCL4 LGALS9B ANKRD20A2P ZNF564 AC254944.1 LTB KARS1P1 NDRG2 FAM53A PDZD9 RP11-288G3.4 HNRNPA1P71 RP11-574E24.3 FUNDC2P4 CLPB ZNF234 MTCO2P11
TSEN2 RP11-228M15.1 ZDHHC1 HNRNPA1P10 TMEM198 PIGS GNGT2 TIGD2 ZNF346 TYRO3P CLDN19 HORMAD1 MPP3 ACTG1P10 CARM1LP TMEM232 KRT18P59 CTD-2245F17.3 RP11-339A7.1 RPL23AP25 SLC38A4 OAZ2 PSG6 RP1-27O5.3 TPM3P8
RP11-77K12.5 ABC7-42391500H16.4 KRT18P57 REXO1L6P RP11-637O19.3 ONECUT1 H2AZP1 CCR6 AC243687.1 WI2-89927D4.1 SPMIP8 OSGEP CYP4F32P CTD-2377D24.2 SPATA24 SOD1P3 CTC-493P15.2 ZNF586 LSMEM2 TIPE2 TESMIN AC013404.1 KB-226F1.4 ZSCAN2 VN1R2
CAMKMT SMG1P5 AC109631.1 XXYAC-YRM2136_A.2 CLRN1 MCCC1 CX3CR1 RPS2P48 RPL21P1 TMEM177 C11orf65 ZFYVE27 RP11-460I13.6 HLA-DOB FOXRED2 ALOX12P1 NBR2 RP11-256K7.1 ACTG1P24 NUP210L RP11-618N24.1 ERICH6 POLE3 AC010733.5 LA16C-306E5.2
FBXO8 CCDC77 EEF2KMT AL109927.1 POU5F1P3 F8A2 RP11-486M3.3 ANKRD20A7P CYP4F25P PAH NECAB3 DDX53 WDR45BP1 RP11-79L9.2 ZSCAN32 KHDRBS2 RPS12P23 CYSLTR2 MAOB AC004967.7 LGALS4 ANKRD18EP TSTD3P NAP1L4P1 PRSS8
ZFP82 DENND10 PTPRQ RP6-159A1.2 SPINK2 ZNF175 CTD-2021A8.3 PIGG RP11-52B19.10 MON1A PRIMPOL FAM185BP CCDC162P OR4A49P GPX6 AC093642.5 FTCDNL1 TTLL12 ACSF3 EFL1 BIVM RP11-555K12.1 GHRL ATP5MC2P3 TMEM131L
CTR9 RP11-509M23.1 RBBP4P1 HNRNPA1P27 RP11-619A10.1 RP11-460G11.2 RP11-229A12.2 LYPLA1P3 MIP MOSPD2 INPP5B VAMP1 AKNAD1 RPL7P36 AC010412.1 AC022405.1 RGS14 NME8 AC096949.1 CYP2W1 IL22RA2 AL513122.2 HMGB1P12 RPL29P25 NLRP5
